Organism: Rattus norvegicus
Source: Rat Genome Database disease ontology annotations
Evidence codes: ISO sequence orthology; ISS sequence or structural similarity

Genes annotated directly (2):
- Mfn2 (mitofusin 2): ISO from OMIM; ISO from ClinVar PMID:10508514; ISO from ClinVar PMID:16043786; 1 more
- Dhtkd1 (dehydrogenase E1 and transketolase domain containing 1): ISO from ClinVar PMID:23141294

Disease: Charcot-Marie-Tooth disease type 2A2A
A Charcot-Marie-Tooth disease type 2 that has material basis in heterozygous mutation in the MFN2 gene on chromosome 1p36.22.
Identifier: DOID:0110155
Synonyms: autosomal dominant axonal Charcot-Marie-Tooth disease type 2A2; autosomal dominant axonal Charcot-Marie-Tooth disease, type 2A2A; CMT2A2A
Parent terms: is a autosomal dominant disease; is a Charcot-Marie-Tooth Disease Type 2A2
